Organism: Sus scrofa
Source: Gene Ontology annotations
Aspect: biological process
Evidence codes: IBA biological aspect of ancestor; IEA electronic annotation

Genes annotated directly (1):
- AIRE (autoimmune regulator): involved in, IBA; IEA

GO term: central tolerance induction to self antigen
Tolerance induction in the central lymphoid organs directed at self antigens.
Identifier: GO:0002509
Parent terms: is a central tolerance induction; is a tolerance induction to self antigen
